Mature CD4 Single-Positive thymocyte - Thoracic Thymus
Homo sapiens, Enrichr library HuBMAP ASCTplusB augmented 2022

Set type: marker genes of a cell type
Resource: https://hubmapconsortium.github.io/ccf-asct-reporter/

Genes (110):
ARHGEF6, KLHL33, KDM7A, SLC25A45, CAMK4, CASP10, ICOS, IL27RA, ICAM2, STAT1, ARMH1, TRAV18, PDCD4, SCML4, ARHGAP45, TRBV13, LAT, C1orf288, PSIP1, CD6, OXNAD1, CBLB, LY9, PPP1R18, AP1M1,
CD3G, TBC1D10A, RTP4, LAX1, MSL3, CYTH1, BTN3A3, STK10, PITPNC1, ICAM3, TRAT1, ARHGDIB, RPL17, SELENOW, KIAA0040, CRLF3, TSTD1, TRBV12-3, ADD3, GSTK1, BACH2, TRAF3IP3, SELPLG, PRR29, STMN3,
CD84, FYB1, TRBV7-2, PARP8, MED11, CCSER2, ARRB2, ABLIM1, TRAV22, LDLRAP1, RAPGEF6, GPRIN3, TRBV7-3, C1orf162, OSGEP, IQGAP1, DEF6, DENND2D, RASSF5, IFTIM2, CYTIP, DHRS12, PVRIG, CDC42SE1, PTPRE,
CEACAM21, GIMAP7, BEX4, TRBV20-1, TRBV9, TMIGD2, CCL28, AOAH, TRBV5-4, LSP1, CYLD, MLKL, CD5, MPZL3, CNPY4, HACD4, RASA2, IL16, ATF7IP2, JAK3, STK4, ARID5A, CD3D, TRBV6-5, RNF125,
TGFBR2, NOSIP, PDE6B, DOCK10, TSPAN14, ID2, CD244, C16orf54, SELL, SMARCA2
